Organism: Homo sapiens
Source: Enrichr library Jensen COMPARTMENTS
Set type: proteins located in a subcellular compartment
Resource: http://compartments.jensenlab.org/

Genes (238):
ABCA1 ABCA2 ABCA3 ABCA7 ABCB1 ABCB11 ABCB4 ABCB5 ABCB6 ABCC1 ABCC10 ABCC11 ABCC12 ABCC2 ABCC3 ABCC4 ABCC5 ABCC6 ABCC8 ABCF2 ABCG2 ABCG4 ABCG5 ABCG8 ACR
ADH1A ADSL AKR1B1 AKT1 ALB ANGPTL7 APEH ARID4B ARSD ARSH ARV1 ATP12A ATP2B1 ATP2B4 ATP4A ATP7A BCL2L1 C19orf48P CALM1 CALM2 CALM3 CAMP CASS4 CCL7 CD248
CD34 CD4 CD44 CD8A CD9 CDO1 CDR1 CDR2 CHCHD6 CIART CLDN5 CLU COPA COPB1 COPZ1 CUL3 CYP1A1 CYP2C19 CYP2C9 CYP2D6 CYP3A4 CYP3A5 CYP46A1 CYP51A1 DCK
DDI1 DEFB4A DIPK2A DPEP1 EGFR EPM2A ERBB2 ERG ERICD ETV5 F5H8K0 FANCB FARS2 FARSB FCGR3A FCGR3B FXN GHITM GHRH GNS GPNMB GRAP2 GSTA1 GSTP1 HAS1
HCCS HCP5B HLF HPGDS HSA-MIR-379-5P HSA-MIR-381-3P HSA-MIR-495-3P HTRA3 IMMP1L IMPA1 IPO5 IPO8 KCNH6 KEAP1 KMO LBR LIPI LYPD4 MAPK1IP1L MAS1 MBD5 MERTK MGAM MRM2 MRPS15
MRPS26 MRPS7 MSMO1 MSRA MSRB2 MTFMT MTRR MVP MX1 MYLIP MYRF NBEAL2 NCAM1 NEAT1 NPC1 NPC1L1 NPL NR1I2 NR1I3 NRBF2 OPRD1 OPRM1 ORM2 OXA1L PCSK5
PDF PDS5B PIGZ PLP1 POLL PPIG PPP3R1 PPP6R1 PPP6R2 PPP6R3 RAD51 RALGAPB RARA REM1 RFK RFX1 RIBC2 RND1 RND3 RPL22 RPL35A RPL4 SENP8 SERINC1 SERINC5
SIM1 SLC10A1 SLC11A1 SLC13A4 SLC15A1 SLC15A2 SLC15A3 SLC22A1 SLC22A2 SLC22A7 SLC22A8 SLC22A9 SLC28A3 SLC38A5 SLC3A1 SLC5A1 SLC75A1 SLC9B2 SLCO1A2 SLCO1B1 SLCO1B3 SLCO1C1 SLCO2B1 SLCO4A1 SMOX
SNRPE SPI1 SPX SQLE SRD5A1 SRRT ST20 STS SUMF2 TAC1 TAF9 TCL1A TCOF1 THOC6 TMEM240 TMEM245 TNF TOP1 TOP2A TOP2B TP53 TPMT TRA-TGC7 TSFM TSLP
TSPAN16 TYMS UBAC1 UBR5 UNC5CL VCX VDAC1 VIM WDTC1 XK YES1 ZHX2 ZSWIM2

Gene set: Efflux pump complex
